Organism: Homo sapiens
Source: Harmonizome dataset CCLE Cell Line Gene Expression Profiles
Set type: cell line
Association: gene-cell line associations by differential expression of gene across cell lines
Measurement: gene expression by microarray

High expression (468):
PPP1R12A, FGFR3, NAA60, ETV3, TCN2, RASSF4, CUL1, GPR32, BRINP2, CHRNA5, BHLHE23, GUCY1A1, RGS1, TERB1, OR2C1, ITM2C, OR10H3, FIRRM, IQGAP2, YY1AP1, FKSG29, GYG1, S100PBP, TMOD4, MYOM2,
FAM171A1, CNDP2, OR5V1, PRKD3, SPMIP10, PCBP2, KNCN, STARD6, COMMD3, ITGB7, OR8G1, CRYBB1, UNC13C, TEX14, WHRN, OR2C3, BHLHE22, LINC01618, FAM24A, PI4KB, REG1CP, GON4L, PRR23E, GPATCH4, TAS2R38,
OLFML2B, ENPP6, PSMD4, BFSP2, ASXL3, POMT1, MAP3K12, ELMO2, STBD1, COPZ1, PDE3B, ZSCAN32, LOC100505716, ATP5MC2, SLC61A1, C15orf32, MAF, RNF122, ZNF174, AFF1, SNAPIN, ANK3, LOC286177, IFNL1, CRYBA1,
CNPY2, SLC25A31, FGF16, IGKC, POLR3C, PSMB4, MAN1C1, ZNF407, ENAM, RASSF5, CABLES1, CHST15, DERL3, UBE2QL1, DIPK2A, ST8SIA2, INTS12, SPATC1L, TTLL2, ANKRD23, BRS3, DEPTOR, HTR5A, LOC646762, LOC730101,
RTN4RL2, TOMM40L, KTI12, PSMA8, RXFP2, ARID5A, OR1J4, PRDM1, ATP5F1B, ATF7, CDIP1, PBX3, POC5, DAP3, TAF4B, LINC00307, RGS6, KRT77, SCAMP3, GML, LOC100129935, IQCF3, PCA3, DRD5, UBN1,
CXXC4, RTTN, RFX5, JTB, MYO15A, MTRR, NMRK1, USP21, CDK14, SLC2A8, ZNF263, HRH2, TENT4B, UBE2Q1, ADAR, NDNF, NAP1L2, C20orf173, PTGES3, LINC00687, FREY1, CTSO, ERICH3, JMY, WNT11,
SLC6A5, LINC00208, UBAP2L, NSD2, SMARCC2, PINX1, LEFTY2, WNK3, OR7A17, LOC401463, IFNA16, RNF103, TARBP2, UHMK1, EDEM3, PLEKHH3, PMVK, PIM2, LOC728743, GARIN2, BLOC1S1, MBD1, TDRKH, LHX8, SLC2A4,
IL3, FLAD1, CRIP1, LGI2, RABIF, LOC339685, ATP9B, HBD, CNTN5, GNRHR, BMP15, HDGF, RASGEF1B, INTS8, IL6ST, DCAF8, ZBTB39, GPR63, MATN4, APOBEC4, TBC1D29P, TRRAP, PFKM, MORC1, NPL,
NUP107, CFAP298, SCNN1B, MSI2, PP2D1, CYB561D1, DGKH, EYA2, ADAM18, B4GALT3, SNAPC4, PBXIP1, ANKRD39, ESPL1, TRAV12-2, PM20D1, OMD, METTL1, TBK1, RAB21, PLD4, MNX1, ACOXL, FOXO3, TOR2A,
THEMIS, TNFRSF17, MYG1, TIMELESS, APH1A, STK33, ABCB10, PDPK1, PIGN, TXNL1, SLC22A13, POGZ, ORMDL3, SPEM2, LINC00161, ZBTB38, CHRNA1, AMPD1, MAGEB4, ASB16, VPS72, NKD2, SEMA4D, XPO6, UCK2,
ZYG11A, LRFN1, CTDSP2, LYPD4, AGK, EHBP1L1, MRPL9, CHST12, KRTAP4-7, ANKRD31, HELB, METTL25, TPST2, LOC285740, ABCD2, PPP1R2C, ZC2HC1B, PITPNC1, HHLA1, LOC286178, CHMP4B, C2orf42, PAQR6, LMAN1L, SLC25A44,
CYP26A1, NFIL3, PON1, TMCO5A, MAN2A1, ANKRD36BP2, LOC90784, TOR3A, CST13P, PRTN3, FBXL7, PEX19, PFDN5, HIRA, CORO7, VRK3, NOM1, PIRT, ME2, ADAMDEC1, NEMP1, MXI1, LIME1, GLYAT, NPHP3-AS1,
TXNL4A, BTG2, OR8D1, CDV3, CCT3, RNF19A, CC2D1B, CRTC2, PEX5L-AS2, SERPINB12, FAS, CHD1L, VPS13B, GOLGA6L2, CREBBP, ITGAD, HAX1, A4GNT, PKP4, REPIN1, LEKR1, SPINT3, TUT4, MBNL1, DNMT3B,
AIPL1, EYS, PRM3, GGTLC1, KRTAP4-6, PPM1L, KCNV2, OR2B3, HEXD, ZNF740, CNBD2, TARS2, ASIC4, LOC100507537, UFC1, TULP2, EYA1, LOC100128361, KCNA5, OR7C2, SETBP1, OR51M1, SLC9A9, NAAA, MED10,
SSTR2, UTP3, TLE3, CFAP92, CCDC59, CD28, MAGEH1, ARID2, ZNF804B, GPR21, SLC4A5, SRSF2, PPOX, TCHH, GEMIN8, MTMR8, STAU2, LRTM1, ST7-OT4, KRTAP9-3, JSRP1, TAS2R39, RUNX3, SEC11C, SYNGR2,
GYPB, RGL1, ZNF862, TMCO1, RAMP3, SRPRB, CR2, CLIC2, B4GALNT1, MYO3A, SYNDIG1, GNPTAB, LOC100130100, HEXA-AS1, NPHP4, HTN1, KLF13, PRCC, NACA4P, LOC644135, TIPARP, RFX4, TRIB1, LIM2, SEMG2,
GAS2, GAS2L2, C1GALT1, SF3B2, SMCO3, ADRB2, AGTR2, SETDB1, ADPGK, TUFM, ZNF142, LLPH, ADNP2, SELENOT, LRIG1, KRTAP2-4, ZNF207, LIPJ, PPP1R2, SEPHS1, ST6GALNAC4, TIMM21, ZP2, TAT, ABCF2,
ASIC5, METTL26, GFM2, CLK2, SLC44A1, USP36, SLC2A11, CYP19A1, SERPINA12, DNAJC14, LOC100507443, SPATA9, EPHA6, CHD7, DGAT2, TSHR, TMEM255A, DCTN2, MECR, IMPDH1, CD300LG, ATP8B5P, MINPP1, STAT2, LEMD3,
IFNAR1, PRG4, TSR2, TMEM212, CDKL5, SRPK2, CYTIP, RUNX1T1, COX6C, POLE3, ONECUT2, TRAV40, SPCS1, MIAT, DUSP23, CEP350, SIGLEC11, INSL5

Low expression (159):
FAAP20, ERCC6L, DVL2, DCTN4, COQ6, SPAG7, TTC19, MRPL41, C17orf100, EPS15, ZBED11, TTC38, MRFAP1, ZNF155, LINC00158, IGHV1-46, GARIN1A, CDK20, KLHL35, TXNDC17, ZNF205, LOC100506827, GABARAP, CHAC1, LOC100507547,
CLIP2, REG3A, FGD5-AS1, MAGEA11, MED31, PTGR2, CCL8, NEURL4, TRMT11, UBE3A, DENND2B, PACRGL, LOC100505811, ETFB, PCDHB18P, ABCB4, VAMP2, MAS1L, FBXL5, DMAC1, IBTK, SLC38A6, ZNF426, CAPN11, NCOA7,
MTMR2, TBC1D10C, RAB11A, PIGV, PHEX, SCO1, CYB5D1, NACC2, CCL24, OPRD1, FXR2, ELP5, DARS1, ZNF57, ZFP69, IFITM2, LOC100129476, GSTP1, NKPD1, SLC7A11, SCRN3, CIRSR, GNA11, BIVM, SLC30A9,
GLOD4, MED11, ELF5, ZNF680, RGL2, RAB3GAP1, RDH11, H2BC13, NAT14, ANKRD28, DYNLT1, PLA2G2A, CNTROB, ARF4, KCNJ9, ICAM3, GADD45GIP1, S100A1, NPBWR2, MYL12B, SLC2A6, FIMP1, RABEP1, ZNF254, CDKN1A,
ZNF266, BCL2L2, RPS20, ZSWIM7, PARS2, SMIM14, TMEM256, GRAMD4, CRIPAK, DPYS, RBM7, ZNF614, VPS37C, VAMP5, PIK3C2A, RTN4R, MRFAP1L1, NUDT15, KDELR2, OBSL1, SNX14, PKN2, PELP1, POGLUT2, SLC37A2,
ADPRM, CLEC3A, DCUN1D3, TRAPPC6B, C19orf18, PSMB5, PPDPF, CSF2, ZBED8L, ALCAM, UQCRC1, ZCCHC9, PNLIPRP3, CHCHD5, UBAC2, LOC730098, KIAA1210, STX8, CFAP36, RBSN, MFAP3, HYI, NDEL1, STK32C, KMT5A,
GOLGA4, TRIM54, ZNF594, CASP5, ZNF239, EEA1, LHX3, SLC25A11, ZNF573

Set: KMS11
KMS-11 cell line was derived from four patients with multiple myeloma. These cells represent a later stage of B-cell differentiation, and shows characteristics of plasma cells by secreting surface kappa chain immunoglobulins. (Experimental Factor Ontology, EFO_0005694)
